Organism: Danio rerio
Source: FishEnrichr library Phenotype GeneRIF Predicted zscore
Set type: genes predicted for the term from their co-expression with genes already linked to it

Genes (116):
- hmmr (hyaluronan mediated motility receptor)
- metap2b (methionyl aminopeptidase 2b)
- cnot8 (CCR4-NOT transcription complex, subunit 8)
- slc43a1a (solute carrier family 43 member 1a)
- eomesa (eomesodermin homolog a)
- mtrex (Mtr4 exosome RNA helicase)
- pnn (pinin, desmosome associated protein)
- snu13b (SNU13 homolog, small nuclear ribonucleoprotein b (U4/U6.U5))
- sass6 (SAS-6 centriolar assembly protein)
- smyd5 (SMYD family member 5)
- bmb (brambleberry)
- bms1 (BMS1 ribosome biogenesis factor)
- nanog (nanog homeobox)
- top2a (DNA topoisomerase II alpha)
- nusap1 (nucleolar and spindle associated protein 1)
- cdc6 (cell division cycle 6 homolog (S. cerevisiae))
- gna13b (G protein subunit alpha 13b)
- ca15b (carbonic anhydrase 15b)
- smad5 (SMAD family member 5)
- aspm (assembly factor for spindle microtubules)
- hells (helicase, lymphoid specific)
- wdr43 (WD repeat domain 43)
- ctnnb2 (catenin, beta 2)
- acvr2ba (activin A receptor type 2Ba)
- cyp11a1.1 (cytochrome P450 family 11 subfamily A member 1, tandem duplicate 1)
- jmjd6 (jumonji domain containing 6, arginine demethylase and lysine hydroxylase)
- ncapd2 (non-SMC condensin I complex, subunit D2)
- znf574 (zinc finger protein 574)
- tnpo2a (transportin 2a)
- wnt8a (wingless-type MMTV integration site family, member 8a)
- buc (bucky ball)
- ddx39ab (DExD-box helicase 39Ab)
- dock1 (dedicator of cytokinesis 1)
- caprin2 (caprin family member 2)
- fzd7b (frizzled class receptor 7b)
- aurka (aurora kinase A)
- ajuba (ajuba LIM protein)
- rac1a (Rac family small GTPase 1a)
- ctcf (CCCTC-binding factor (zinc finger protein))
- cxadr (CXADR cell adhesion molecule)
- vangl2 (VANGL planar cell polarity protein 2)
- dnmt1 (DNA methyltransferase 1)
- cdt1 (chromatin licensing and DNA replication factor 1)
- pak4 (p21 protein (Cdc42/Rac)-activated kinase 4)
- hcfc1a (host cell factor C1a)
- ncaph (non-SMC condensin I complex, subunit H)
- cdc25b (cell division cycle 25B)
- rrm2 (ribonucleotide reductase M2 polypeptide)
- sp1 (sp1 transcription factor)
- cnp (2',3'-cyclic nucleotide 3' phosphodiesterase)
- brca2 (BRCA2 DNA repair associated)
- mych (myelocytomatosis oncogene homolog)
- tmprss4a (transmembrane serine protease 4a)
- epb41l5 (erythrocyte membrane protein band 4.1 like 5)
- nucleolin (nucleolin multifunctional protein)
- med24 (mediator complex subunit 24)
- ezh2 (enhancer of zeste 2 polycomb repressive complex 2 subunit)
- tdgf1 (teratocarcinoma-derived growth factor 1)
- flii (FLII actin remodeling protein)
- nipblb (NIPBL cohesin loading factor b)
- rarab (retinoic acid receptor, alpha b)
- pou5f3 (POU domain, class 5, transcription factor 3)
- smarcc1a (SWI/SNF related BAF chromatin remodeling complex subunit C1a)
- ofd1 (OFD1 centriole and centriolar satellite protein)
- gdf3 (growth differentiation factor 3)
- kif11 (kinesin family member 11)
- chd7 (chromodomain helicase DNA binding protein 7)
- dvl2 (dishevelled segment polarity protein 2)
- prmt6 (protein arginine methyltransferase 6)
- tbp (TATA box binding protein)
- gspt1l (G1 to S phase transition 1, like)
- epcam (epithelial cell adhesion molecule)
- slc25a25a (solute carrier family 25 member 25a)
- dtl (denticleless E3 ubiquitin protein ligase adapter)
- snai1a (snail family zinc finger 1a)
- ctnna1 (catenin alpha 1)
- sst6.1 (somatostatin family member 6.1)
- dkc1 (dyskerin pseudouridine synthase 1)
- ahctf1 (AT-hook containing transcription factor 1)
- ror2 (receptor tyrosine kinase-like orphan receptor 2)
- tjp3 (tight junction protein 3)
- ttk (ttk protein kinase)
- ninl (ninein-like)
- esco2 (establishment of sister chromatid cohesion N-acetyltransferase 2)
- racgap1 (Rac GTPase activating protein 1)
- rbpja (recombination signal binding protein for immunoglobulin kappa J region a)
- lnx2b (ligand of numb-protein X 2b)
- ryk (receptor like tyrosine kinase)
- rab8a (RAB8A, member RAS oncogene family)
- panx1a (pannexin 1a)
- fbl (fibrillarin rRNA 2'-O-methyltransferase)
- rock2a (rho-associated, coiled-coil containing protein kinase 2a)
- ssrp1a (structure specific recognition protein 1a)
- uhrf1 (ubiquitin-like with PHD and ring finger domains 1)
- sox11b (SRY-box transcription factor 11b)
- plxnb2a.1 (plexin b2a, tandem duplicate 1)
- sox19b (SRY-box transcription factor 19b)
- smarca4a (SWI/SNF related BAF chromatin remodeling complex subunit ATPase 4a)
- axin1 (axin 1)
- cdh1 (cadherin 1, type 1, E-cadherin (epithelial))
- st14a (ST14 transmembrane serine protease matriptase a)
- elavl1a (ELAV like RNA binding protein 1a)
- irag2 (inositol 1,4,5-triphosphate receptor associated 2)
- nus1 (NUS1 dehydrodolichyl diphosphate synthase subunit)
- urb2 (URB2 ribosome biogenesis homolog)
- plk1 (polo-like kinase 1 (Drosophila))
- mid1ip1l (MID1 interacting protein 1, like)
- mylipa (myosin regulatory light chain interacting protein a)
- fgfr1a (fibroblast growth factor receptor 1a)
- sae1 (SUMO1 activating enzyme subunit 1)
- sall4 (spalt-like transcription factor 4)
- heatr1 (HEAT repeat containing 1)
- pes1 (pescadillo ribosomal biogenesis factor 1)
- her5 (hairy-related 5)
- hdac1 (histone deacetylase 1)
- pwp2h (PWP2 small subunit processome component)

Gene list: skeletal muscle cell proliferation
